Organism: Homo sapiens
Source: Harmonizome dataset GO Biological Process Annotations 2015
Set type: biological process

Genes (11):
S100A8, CALR, SRI, S100A7, ATP7B, CASQ2, HSP90B1, SLC30A7, S100A9, FTH1, SLC30A8

Set: sequestering of metal ion
The process of binding or confining metal ions such that they are separated from other components of a biological system. (Gene Ontology, GO_0051238)
Link: http://amigo.geneontology.org/amigo/term/GO:0051238
